Gene set: MP:0005628 decreased circulating potassium level
Species: Mus musculus
Database: Enrichr library MGI Mammalian Phenotype 2017
Set type: genes associated with a phenotype

Genes (18):
Brpf3, Slc26a3, Ush1c, Stk39, Ppp2r2b, Hsd11b2, Sms, Rhcg, Dusp4, Phex, Cyfip2, Tmem68, Tgfb1, Snx5, Optn, Slc25a21, Pitpnm1, Ttll3
